Ensifer meliloti: curated Gene Ontology annotations
Source: UniProt-GOA
Evidence codes: EXP inferred from experiment; IPI physical interaction; ISS sequence or structural similarity

cytoplasm (cellular component, GO:0005737)
- glnII (Glutamine synthetase): located in, ISS

periplasmic space (cellular component, GO:0042597)
- frcB (Fructose import binding protein FrcB): located in, EXP PMID:11466273

L-aspartate:2-oxoglutarate transaminase activity (molecular function, GO:0004069)
- aatB (Aspartate aminotransferase): enables, EXP PMID:8320232

N-carbamoyl-L-amino-acid hydrolase activity (molecular function, GO:0050538)
- hyuC (N-carbamoyl-L-amino-acid amidohydrolase): enables, EXP PMID:16254442

enoyl-[acyl-carrier-protein] reductase (NADH) activity (molecular function, GO:0004318)
- fabI (Enoyl-[acyl-carrier-protein] reductase [NADH] FabI): enables, ISS

formylmethionine deformylase activity (molecular function, GO:0008463)
- hyuC: enables, EXP PMID:16254442

glutamine synthetase activity (molecular function, GO:0004356)
- glnII: enables, ISS

hydantoin racemase activity (molecular function, GO:0036348)
- hyuA (Hydantoin racemase): enables, EXP PMID:14711700; enables, ISS

identical protein binding (molecular function, GO:0042802)
- fabI: enables, ISS

protein binding (molecular function, GO:0005515)
- cheY1 (Response regulatory domain-containing protein): enables, IPI with UniProtKB:Q52880 PMID:22194454
- orf2 (STAS domain-containing protein): enables, IPI with UniProtKB:Q52880 PMID:22194454
- cheY2 (Response regulatory domain-containing protein): enables, IPI with UniProtKB:Q52880 PMID:18573176; enables, IPI with UniProtKB:Q52880 PMID:22194454

fatty acid elongation (biological process, GO:0030497)
- fabI: involved in, ISS
